Cell type: Phagocytes, Blood
Species: Homo sapiens
Database: singleCellBase
Subtypes: Mononuclear phagocytes
Papers: Large-Scale Human Dendritic Cell Differentiation Revealing Notch-Dependent Lineage Bifurcation and Heterogeneity | Single-Cell Analysis of Crohn s Disease Lesions Identifies a Pathogenic Cellular Module Associated with Resistance to Anti-TNF Therapy
Tissue: Blood

Markers, PMID 30110645 (8):
MRC1 CADM1 SPIB CLEC10A OSCAR LILRA4 FCER1A CLEC9A

Markers, PMID 31474370 (3):
LYZ HLA-DQA1 HLA-DRB1

Markers, PMID 31474370 (3):
- HLA-DQA1 (major histocompatibility complex, class II, DQ alpha 1)
- HLA-DRB1 (major histocompatibility complex, class II, DR beta 1)
- LYZ (lysozyme)
